GO term: cell cortex
Species: Canis lupus familiaris
Database: Gene Ontology annotations
Description: The region of a cell that lies just beneath the plasma membrane and often, but not always, contains a network of actin filaments and associated proteins.
Identifier: GO:0005938
Parent terms: is a cytoplasm; part of cell periphery
Child terms with annotated genes: exocyst (17); septin ring (6); cortical cytoskeleton (76); septin complex (13); cortical endoplasmic reticulum (6); cell cortex region (29)
Aspect: cellular component
Evidence codes: IBA biological aspect of ancestor; IEA electronic annotation; ISS sequence or structural similarity

Genes annotated directly (8):
- CTNNB1 (catenin beta 1): located in, IEA; ISS
- DYNC1H1 (dynein cytoplasmic 1 heavy chain 1): is active in, IBA
- EPB41 (erythrocyte membrane protein band 4.1): located in, IEA; ISS
- FRMPD1 (FERM and PDZ domain containing 1): colocalizes with, IBA; IEA | located in, IEA
- INSC (INSC spindle orientation adaptor protein): colocalizes with, IEA | located in, IEA
- MYH9 (myosin heavy chain 9): located in, IEA; ISS
- OOEP (oocyte expressed protein): located in, ISS
- RHOA (ras homolog family member A): located in, ISS; IEA

Genes annotated directly: is active in, IBA | located in, IEA (18):
- CLIP1 (CAP-Gly domain containing linker protein 1)
- CLIP4 (CAP-Gly domain containing linker protein family member 4)
- NLRP5 (NLR family pyrin domain containing 5)
- ECT2 (epithelial cell transforming 2)
- ERMN (ermin)
- CLIP2 (CAP-Gly domain containing linker protein 2)
- SPIRE1 (spire type actin nucleation factor 1)
- PARD6A (par-6 family cell polarity regulator alpha)
- LOC119881789 (profilin-4)
- FAM110C (family with sequence similarity 110 member C)
- CLIP3 (CAP-Gly domain containing linker protein 3)
- KIAA1614 (KIAA1614)
- IQGAP3 (IQ motif containing GTPase activating protein 3)
- PARD3B (par-3 family cell polarity regulator beta)
- PARD6B (par-6 family cell polarity regulator beta)
- GPSM2 (G protein signaling modulator 2)
- SPIRE2 (spire type actin nucleation factor 2)
- PARD6G (par-6 family cell polarity regulator gamma)

Genes annotated directly: located in, IEA (89):
- A0A8I3P647
- ACTR1A (actin related protein 1A)
- ANLN (anillin, actin binding protein)
- ARHGAP32 (Rho GTPase activating protein 32)
- ARHGAP33 (Rho GTPase activating protein 33)
- ASTN2 (astrotactin 2)
- AXIN1 (axin 1)
- BFSP1 (beaded filament structural protein 1)
- BFSP2 (beaded filament structural protein 2)
- C2CD5 (C2 calcium dependent domain containing 5)
- CAV1 (caveolin 1)
- CD302 (CD302 molecule)
- CEP85 (centrosomal protein 85)
- CNKSR1 (connector enhancer of kinase suppressor of Ras 1)
- COBL (cordon-bleu WH2 repeat protein)
- COBLL1 (cordon-bleu WH2 repeat protein like 1)
- CORO1A (coronin 1A)
- CTTN (cortactin)
- CYTIP (cytohesin 1 interacting protein)
- DBN1 (drebrin 1)
- DBNL (drebrin like)
- DCTN1 (dynactin subunit 1)
- DCTN4 (dynactin subunit 4)
- DST (dystonin)
- EPB41L1 (erythrocyte membrane protein band 4.1 like 1)
- EPB41L2 (erythrocyte membrane protein band 4.1 like 2)
- EPB41L3 (erythrocyte membrane protein band 4.1 like 3)
- EPS8 (EGFR pathway substrate 8, signaling adaptor)
- FAM110A (family with sequence similarity 110 member A)
- FER (FER tyrosine kinase)
- FGA (fibrinogen alpha chain)
- FGB (fibrinogen beta chain)
- FGF1 (fibroblast growth factor 1)
- FMN2 (formin 2)
- FNBP1 (formin binding protein 1)
- FNBP1L (formin binding protein 1 like)
- FRY (FRY microtubule binding protein)
- FRYL (FRY like transcription coactivator)
- GAD1 (glutamate decarboxylase 1)
- GNAI1 (G protein subunit alpha i1)
- GPSM1 (G protein signaling modulator 1)
- GRM7 (glutamate metabotropic receptor 7)
- HIP1R (huntingtin interacting protein 1 related)
- HMCN1 (hemicentin 1)
- ILK (integrin linked kinase)
- IQGAP1 (IQ motif containing GTPase activating protein 1)
- IQGAP2 (IQ motif containing GTPase activating protein 2)
- ITCH (itchy E3 ubiquitin protein ligase)
- ITPR2 (inositol 1,4,5-trisphosphate receptor type 2)
- KDF1 (keratinocyte differentiation factor 1)
- KIF21A (kinesin family member 21A)
- LASP1 (LIM and SH3 protein 1)
- MARCKS (myristoylated alanine rich protein kinase C substrate)
- MELK (maternal embryonic leucine zipper kinase)
- MKLN1 (muskelin 1)
- MPP7 (MAGUK p55 scaffold protein 7)
- MYO10 (myosin X)
- MYO1C (myosin IC)
- MYO1D (myosin ID)
- MYO7A (myosin VIIA)
- MYO9B (myosin IXB)
- NEDD4 (NEDD4 E3 ubiquitin protein ligase)
- NEDD9 (neural precursor cell expressed, developmentally down-regulated 9)
- NRBP1 (nuclear receptor binding protein 1)
- NUCLEOLIN (nucleolin multifunctional protein)
- NUMA1 (nuclear mitotic apparatus protein 1)
- OR2C1 (olfactory receptor family 2 subfamily C member 1)
- PARD3 (par-3 family cell polarity regulator)
- PHLDB2 (pleckstrin homology like domain family B member 2)
- PPFIA1 (PTPRF interacting protein alpha 1)
- PRKCZ (protein kinase C zeta)
- PRKD1 (protein kinase D1)
- PSEN1 (presenilin 1)
- PTK2 (protein tyrosine kinase 2)
- PTK2B (protein tyrosine kinase 2 beta)
- PXN (paxillin)
- RASAL3 (RAS protein activator like 3)
- RIC8A (RIC8 guanine nucleotide exchange factor A)
- RIC8B (RIC8 guanine nucleotide exchange factor B)
- RYR1 (ryanodine receptor 1)
- SNCA (synuclein alpha)
- SPTA1 (spectrin alpha, erythrocytic 1)
- SPTAN1 (spectrin alpha, non-erythrocytic 1)
- SPTB (spectrin beta, erythrocytic)
- SPTBN2 (spectrin beta, non-erythrocytic 2)
- TBCB (tubulin folding cofactor B)
- TRAF6 (TNF receptor associated factor 6)
- TRIP10 (thyroid hormone receptor interactor 10)
- TSC1 (TSC complex subunit 1)

Further genes annotated to more specific terms (110):
- A0A8I3PVI5
- A0A8I3PXP0
- ACTN2 (actinin alpha 2)
- ACTN3 (actinin alpha 3)
- ARHGAP19 (Rho GTPase activating protein 19)
- ARPC5 (actin related protein 2/3 complex subunit 5)
- ARPC5L (actin related protein 2/3 complex subunit 5 like)
- ARV1 (ARV1 homolog, fatty acid homeostasis modulator)
- ASPH (aspartate beta-hydroxylase)
- BSN (bassoon presynaptic cytomatrix protein)
- C2CD2L (C2CD2 like)
- CAPZA2 (capping actin protein of muscle Z-line subunit alpha 2)
- CAPZA3 (capping actin protein of muscle Z-line subunit alpha 3)
- CDH1 (cadherin 1)
- CLASP1 (cytoplasmic linker associated protein 1)
- CLASP2 (cytoplasmic linker associated protein 2)
- CLDN5 (claudin 5)
- CLTA (clathrin light chain A)
- CLTB (clathrin light chain B)
- COTL1 (coactosin like F-actin binding protein 1)
- CTNNA2 (catenin alpha 2)
- DLC1 (DLC1 Rho GTPase activating protein)
- DMTN (dematin actin binding protein)
- ERC1 (ELKS/RAB6-interacting/CAST family member 1)
- ERC2 (ELKS/RAB6-interacting/CAST family member 2)
- EXOC1 (exocyst complex component 1)
- EXOC2 (exocyst complex component 2)
- EXOC3 (exocyst complex component 3)
- EXOC3L1 (exocyst complex component 3 like 1)
- EXOC3L2 (exocyst complex component 3 like 2)
- EXOC3L4 (exocyst complex component 3 like 4)
- EXOC4 (exocyst complex component 4)
- EXOC5 (exocyst complex component 5)
- EXOC6 (exocyst complex component 6)
- EXOC6B (exocyst complex component 6B)
- EXOC7 (exocyst complex component 7)
- EXOC8 (exocyst complex component 8)
- FCHSD1 (FCH and double SH3 domains 1)
- GMFB (glia maturation factor beta)
- GMFG (glia maturation factor gamma)
- GYPC (glycophorin C)
- HCLS1 (hematopoietic cell-specific Lyn substrate 1)
- HIP1 (huntingtin interacting protein 1)
- KNCN (kinocilin)
- LANCL2 (LanC like glutathione S-transferase 2)
- LLGL1 (LLGL scribble cell polarity complex component 1)
- LLGL2 (LLGL scribble cell polarity complex component 2)
- LOC119868838 (septin-2)
- LOC612266 (F-actin-capping protein subunit alpha-1-like)
- MED28 (mediator complex subunit 28)
- MISP (mitotic spindle positioning)
- MLPH (melanophilin)
- MOBP (myelin associated oligodendrocyte basic protein)
- MTSS2 (MTSS I-BAR domain containing 2)
- MYADM (myeloid associated differentiation marker)
- MYH2 (myosin heavy chain 2)
- MYO1A (myosin IA)
- MYO5B (myosin VB)
- MYRIP (myosin VIIA and Rab interacting protein)
- NF2 (NF2, moesin-ezrin-radixin like (MERLIN) tumor suppressor)
- NOS2 (nitric oxide synthase 2)
- OSBPL5 (oxysterol binding protein like 5)
- OSBPL8 (oxysterol binding protein like 8)
- PCLO (piccolo presynaptic cytomatrix protein)
- PHLDB1 (pleckstrin homology like domain family B member 1)
- PJVK (pejvakin)
- PKD2 (polycystin 2, transient receptor potential cation channel)
- PLEKHH2 (pleckstrin homology, MyTH4 and FERM domain containing H2)
- PLS1 (plastin 1)
- PPFIA3 (PTPRF interacting protein alpha 3)
- PPP1R9B (protein phosphatase 1 regulatory subunit 9B)
- PRKCB (protein kinase C beta)
- RAB10 (RAB10, member RAS oncogene family)
- RAPGEF3 (Rap guanine nucleotide exchange factor 3)
- RIMS1 (regulating synaptic membrane exocytosis 1)
- RIMS2 (regulating synaptic membrane exocytosis 2)
- RIMS3 (regulating synaptic membrane exocytosis 3)
- RIMS4 (regulating synaptic membrane exocytosis 4)
- RTKN (rhotekin)
- SAMD14 (sterile alpha motif domain containing 14)
- SAPCD2 (suppressor APC domain containing 2)
- SEPTIN1 (septin 1)
- SEPTIN10 (septin 10)
- SEPTIN11 (septin 11)
- SEPTIN12 (septin 12)
- SEPTIN14 (septin 14)
- SEPTIN3 (septin 3)
- SEPTIN4 (septin 4)
- SEPTIN5 (septin 5)
- SEPTIN6 (septin 6)
- SEPTIN7 (septin 7)
- SEPTIN8 (septin 8)
- SEPTIN9 (septin 9)
- SH3BP1 (SH3 domain binding protein 1)
- SHROOM1 (shroom family member 1)
- SHROOM3 (shroom family member 3)
- SHROOM4 (shroom family member 4)
- SNX9 (sorting nexin 9)
- SPTBN1 (spectrin beta, non-erythrocytic 1)
- SPTBN5 (spectrin beta, non-erythrocytic 5)
- STIMATE
- STXBP6 (syntaxin binding protein 6)
- TMC2 (transmembrane channel like 2)
- TMOD1 (tropomodulin 1)
- TNFAIP2 (TNF alpha induced protein 2)
- TRPC4 (transient receptor potential cation channel subfamily C member 4)
- UNC13A (unc-13 homolog A)
- UNC13B (unc-13 homolog B)
- UNC13C (unc-13 homolog C)
- WDR1 (WD repeat domain 1)
